nicotinamide N-methyltransferase activity
Sus scrofa, Gene Ontology annotations

Catalysis of the reaction: S-adenosyl-L-methionine(1+) + nicotinamide = 1-methylnicotinamide + S-adenosyl-L-homocysteine.

Identifier: GO:0008112
Parent terms: is a N-methyltransferase activity; is a S-adenosylmethionine-dependent methyltransferase activity
Aspect: molecular function
Evidence codes: IBA biological aspect of ancestor; IEA electronic annotation; ISS sequence or structural similarity

Genes annotated directly (1):
- NNMT (nicotinamide N-methyltransferase): enables, IBA; IEA; ISS
